Gene list: PMC11551338-pnas.2411189121.sd01.xlsx-FXR-Unnamed_0_NR1H4
Species: Homo sapiens
Database: Harmonizome dataset Rummagene Transcription Factor Associations 2026
Study: PMC11551338
Set type: transcription factor
Association: gene-transcription factor associations from automated text-mining of biomedical literature
Measurement: association by text-mining

Genes (740):
ABCB1, ABCC2, ABCC3, ABCD1, ABCG2, ABHD17B, ABHD4, ACE2, ACHE, ACSL5, ADAM8, ADGRF1, ADIRF, AGR2, AGR3, AHNAK, AK4, AKR1B10, ALAD, ALDH18A1, ALDH3A1, ALDOA, ALKBH5, AMIGO2, ANO9,
ANPEP, ANXA1, ANXA10, ANXA13, APEX2, APOA1, APOA4, APOBEC1, APOBEC3A, APOC3, APOL1, APOL2, AREG, ARL6IP5, ARLN, ASAP1, ASPH, ASPHD2, ASS1, ATF3, ATG14, ATP13A2, ATP13A3, ATP1B1, ATP2A3,
ATP5IF1, ATP6V0A1, ATP6V0B, AXL, B2M, BAAT, BABAM1, BAIAP2, BAMBI, BATF2, BBC3, BCL11B, BCL2L11, BCL2L13, BIRC3, BLCAP, BMP1, BMP2, BMP8A, BNIP3L, BPNT2, BRMS1, BST2, BTD, BTG3,
BTN3A1, BZW1, C17orf78, C2orf72, CA9, CADPS, CAMK2D, CAPN5, CAPN8, CAT, CBX6, CCDC50, CCK, CCL2, CCNG2, CD151, CD36, CD47, CD59, CD74, CDC42BPA, CDC42EP4, CDH17, CDH3, CDKN2A,
CDKN2B, CDS1, CEBPB, CEMIP, CES2, CFB, CFLAR, CHAC1, CHD1L, CIB1, CKB, CLCA4, CLCN7, CLDN1, CLDN23, CLDN3, CLDN4, CLDN7, CLDND1, CLIC3, CLINT1, CLMN, CMPK2, CMTM4, CNN2,
CNN3, CNP, COL17A1, COMT, COX5A, COXFA4L3, CPE, CPM, CPNE3, CPPED1, CREB3L2, CREB3L3, CRYL1, CRYZ, CSTB, CTNNB1, CTSH, CTSS, CX3CL1, CXCL1, CXCL10, CXCL11, CXCL16, CXCL2, CXCL3,
CXCL6, CXCL8, CXCR4, CYCS, CYP2C18, CYP3A4, DARS1, DCAF11, DDAH1, DDIT4, DDRGK1, DEGS2, DHRS1, DHRS9, DHX58, DIP2B, DKK1, DNAJA1, DNTTIP1, DPEP1, DSP, DUSP5, DYNLT1, ECM1, EDEM3,
EDN1, EDN3, EEF2K, EGFL7, EGLN3, EHD4, EIF2AK2, EIF4B, EIF4G2, EIF6, ELOVL7, EMC7, EMP2, ENAH, ENO1, ENO2, ENTPD2, ENTPD7, EPB41L1, EPCAM, EPHB6, EPSTI1, ERN2, ERO1A, ESYT2,
ETHE1, ETV7, EVA1B, EVPL, F3, F5, FA2H, FABP2, FABP6, FADS2, FAM13A, FAM162A, FAM177B, FAM43A, FAM8A1, FBLIM1, FCGBP, FGF19, FGFR2, FICD, FLNB, FLRT3, FLVCR2, FMO5, FOSL2,
FOXC1, FOXP4, FRMD8, FSTL1, FSTL3, FTH1, FXYD3, GABARAPL1, GADD45A, GADD45B, GAL3ST1, GALE, GALM, GALNT12, GALNT6, GAPDH, GBP1, GBP4, GCNT1, GCNT3, GDE1, GDF15, GDPD3, GET3, GJB1,
GLB1L2, GM2A, GMPR, GNA11, GNA14, GNG12, GOLM1, GOSR2, GPATCH2L, GPC1, GPC4, GPI, GPR15LG, GPS2, GPX3, GSDME, GSTA1, GSTA2, GSTM4, GSTP1, GTF2A2, GTF2B, GUCA2A, H1-2, H2BC12,
H3C4, HABP4, HAS3, HDAC11, HDGF, HECTD1, HELZ2, HEPH, HERC5, HERC6, HERPUD1, HHLA2, HILPDA, HK1, HLA-A, HLA-B, HLA-C, HLA-DRA, HLA-DRB1, HLA-E, HLA-F, HMGCS2, HPGD, HSD11B2, HSD17B11,
HSH2D, HSPA8, HSPB1, HYAL1, ICAM1, IER3, IFI27, IFI30, IFI35, IFI44, IFI44L, IFI6, IFIH1, IFIT1, IFIT2, IFIT3, IFIT5, IFITM1, IFITM3, IFRD1, IGFBP2, IL1R2, IL32, IL6R, IMPA2,
INHBB, IQANK1, IQGAP1, IRF1, IRF7, IRF8, ISG15, ISG20, ITGA6, ITM2C, IYD, JUN, KALRN, KCNK1, KCTD1, KDM4B, KLF9, KLK1, KLK10, KLK6, KLK7, KNG1, KPNA3, KRT23, KRTAP2-3,
LAMA1, LAMP3, LAP3, LCN2, LDHA, LDLR, LEAP2, LETMD1, LGALS1, LGALS4, LGALSL, LIMA1, LPAR5, LPIN2, LRATD2, LRP1, LRP4, LRRTM1, LSS, LY6E, LY75, LYPD8, MACIR, MAF, MAFF,
MAGED1, MALL, MAP3K5, MAPK3, MATN2, MAX, MDFIC, MDK, MELTF, MFGE8, MFSD2A, MIEN1, MLEC, MMP10, MMP12, MMP28, MMP7, MOGAT2, MPZL2, MPZL3, MRPS6, MT-ATP8, MT-ND2, MT-ND4, MT1E,
MT1G, MT2A, MUC13, MUC20, MUCL3, MX1, MX2, MXRA5, MYL12A, MYL12B, MYO1C, NAB1, NABP1, NAGA, NAMPT, NAPA, NCKAP1, NDNF, NDRG1, NECTIN2, NEDD4L, NFKBIA, NIBAN2, NLRX1, NMU,
NOS2, NR0B2, NR1H3, NT5C3A, NTN4, NUB1, OAF, OAS1, OAS2, OAS3, OASL, OAT, OCLN, ONECUT2, ORMDL3, OSBPL1A, OSBPL5, P2RY2, P4HA1, PAG1, PAWR, PBLD, PBX1, PCYOX1, PDE4C,
PDE9A, PDIA4, PDK1, PDK3, PDK4, PDLIM1, PDZK1IP1, PEG10, PFKFB3, PFKP, PGCKA1, PGK1, PGM1, PITPNA, PKM, PKP3, PLA2G12B, PLA2G2F, PLAAT2, PLAAT3, PLAAT4, PLAU, PLAUR, PLBD1, PLEC,
PLEK2, PLIN2, PLOD2, PLP2, PLPP5, PLSCR1, PML, PNKD, PNP, PNPLA2, PNPT1, POU2F3, PPARG, PPIF, PPP1CC, PPP1R15A, PPP1R1B, PPP1R3B, PPP2CA, PPT1, PRAF2, PRDX2, PRDX6, PRELID2, PRKACB,
PRSS12, PRSS8, PRXL2A, PRXL2B, PSCA, PSMA3, PSMB10, PSMB8, PSMB9, PSME1, PSME2, PTAFR, PTEN, PTGES, PTGR1, PTK6, PXMP2, PYGB, QSOX1, RAB11FIP1, RAB8B, RAMP1, RAP1GAP2, RAPGEFL1, RASA4,
RASL12, RASSF7, RBM23, RBP2, RBP4, RBPMS, RDH10, REG4, RETREG1, REXO2, RHEB, RHOB, RIGI, RMND5A, RNASE1, RNASE4, RND1, RNF103, RNF115, RNF213, RNMT, RPL31, RPS6, RPS6KA2, RPS6KA3,
RSAD2, RTP4, RUNX3, S100A10, S100A14, S100A4, SAA2, SAMD13, SAMD9, SAMD9L, SAT1, SAV1, SCARB2, SCD, SCNN1A, SEC61G, SECTM1, SELENOP, SELENOW, SEMA3C, SEMA4B, SERPINA1, SERPINA3, SERPINB5, SERPINE2,
SGK1, SH3BGRL2, SH3BGRL3, SH3BP1, SH3BP2, SHFL, SHISA5, SIAE, SIGIRR, SIRPA, SLC11A2, SLC15A3, SLC16A3, SLC1A1, SLC20A1, SLC25A23, SLC25A28, SLC26A3, SLC2A1, SLC2A12, SLC35A3, SLC38A3, SLC39A10, SLC39A4, SLC3A2,
SLC43A2, SLC44A2, SLC45A3, SLC46A3, SLC51A, SLC51B, SLC5A3, SLC67A1, SLC6A20, SLC6A8, SLC7A11, SLC7A7, SLC9A2, SLCO2A1, SMCO4, SNF8, SOD2, SORBS3, SORL1, SOWAHA, SOX4, SP100, SP110, SPAG4, SPATS2L,
SPINK1, SPNS2, SPRED1, SPRR1A, SPRR1B, SPRR3, SPSB1, SQLE, SQSTM1, SRD5A3, SSR2, ST3GAL1, ST6GALNAC1, STAT1, STEAP4, STING1, STX17, SULT1E1, SUSD2, SYNGR3, SYTL1, TACSTD2, TAOK1, TAP1, TAP2,
TBCK, TCEA2, TCN1, TENT5A, TESC, TFF1, TFF2, TFF3, TFPI, TGIF1, TGM2, THBS1, TIMP1, TIMP2, TKFC, TLCD2, TLCD3A, TM2D2, TM4SF1, TM4SF20, TM9SF3, TMEM106B, TMEM123, TMEM132A, TMEM140,
TMEM141, TMEM181, TMEM220, TMEM238L, TMEM253, TMEM37, TMEM70, TMEM94, TMEM97, TMPRSS2, TMT1A, TMT1B, TNFAIP2, TNFAIP3, TNFRSF12A, TNFRSF1B, TNFSF10, TNFSF13B, TP53INP2, TPI1, TPM4, TRAFD1, TRAM1, TRAM2, TRANK1,
TREX1, TRIM22, TRIM29, TRIM38, TRPM4, TSC22D1, TSEN2, TSKU, TSPAN5, TSPO, TTC3, TTR, TUBB6, TXN, TXNRD1, TYMP, UBALD2, UBD, UBE2L6, UNC93B1, USP18, USP2, USP34, VDAC1, VEGFB,
VIPR1, VSIG1, VSIR, VWA1, WDR48, WIPF3, XAF1, ZBTB7C, ZC3H11A, ZDHHC14, ZFAND5, ZFP36L1, ZMYM3, ZNF395, ZNF875
